PMC2953497__F10
Homo sapiens, Harmonizome dataset PFOCR Pathway Figure Associations 2024

Tumor Necrosis FactorA Regulates Distinct Molecular Pathways and Gene Networks in Cultured Skeletal Muscle Cells (Pathway Figure Optical Character Recognition, )

Study: PMC2953497
Link: https://pfocr.wikipathways.org/figures/PMC2953497__F10.html
Set type: pathway
Association: protein-pathway associations extracted from figures in published literature
Measurement: association by literature curation

Genes (26):
- ASB2 (ankyrin repeat and SOCS box containing 2)
- ATP2A2 (ATPase sarcoplasmic/endoplasmic reticulum Ca2+ transporting 2)
- BRCA1 (BRCA1 DNA repair associated)
- EGR1 (early growth response 1)
- FBXL20 (F-box and leucine rich repeat protein 20)
- FBXW11 (F-box and WD repeat domain containing 11)
- FOXS1 (forkhead box S1)
- HMGCS1 (3-hydroxy-3-methylglutaryl-CoA synthase 1)
- JAG2 (jagged canonical Notch ligand 2)
- KLK10 (kallikrein related peptidase 10)
- NFKB2 (nuclear factor kappa B subunit 2)
- NFKBIA (NFKB inhibitor alpha)
- NOTCH1 (notch receptor 1)
- PCOLCE (procollagen C-endopeptidase enhancer)
- POM121 (POM121 transmembrane nucleoporin)
- POM121C (POM121 transmembrane nucleoporin C)
- REG3A (regenerating family member 3 alpha)
- RPS14 (ribosomal protein S14)
- RPS26 (ribosomal protein S26)
- RPS27 (ribosomal protein S27)
- SERPINH1 (serpin family H member 1)
- SMAD1 (SMAD family member 1)
- SMAD5 (SMAD family member 5)
- SMURF1 (SMAD specific E3 ubiquitin protein ligase 1)
- SP4 (Sp4 transcription factor)
- UBB (ubiquitin B)
